Organism: Drosophila melanogaster
Source: FlyBase phenotype annotations (phenotypic class, or the anatomical structure affected)
Aspect: phenotypic class

Genes whose perturbation gives this phenotype (85):
- Adar (Adenosine deaminase acting on RNA): Adar<5G1> PMID:21078670; Adar<G> PMID:22531175
- Alk (Anaplastic lymphoma kinase): Alk<1> PMID:20876658
- aln (allnighter): aln<2> (adult stage) PMID:37217484
- Atpalpha (Na pump alpha subunit): Atpα<CJ12> (dominant) PMID:19455355
- brp (bruchpilot): brp<5.45> PMID:20980589; brp<1.3> PMID:20980589; brp<nude> PMID:20980589
- Bx (Beadex): Bx<EP1383> PMID:15550987; Bx<EP1306> PMID:15550987; Bx<hdp-rev83> PMID:15550987; 1 more
- CCHa1 (CCHamide-1): CCHa1<SK8> (adult stage) PMID:30246807; CCHa1<MI09190> (adult stage) PMID:30246807
- CkIIalpha (casein kinase IIalpha): CkIIα<Tik> PMID:19144847; CkIIα<Tik> (dominant) PMID:12447397
- CkIIbeta (Casein kinase II beta subunit): CkIIβ<And> PMID:19144847; CkIIβ<And> PMID:1908397; CkIIβ<And> (semidominant) PMID:2030465
- Clk (Clock): Clk<ar> (recessive) PMID:12839998; Clk<Jrk> (semidominant) PMID:9630223; Clk<Jrk> PMID:12839998; 12 more
- Coq2 (Coenzyme Q biosynthesis protein 2): Coq2<152-2> (dominant) PMID:21703546; Coq2<+t.4.8> PMID:21703546
- CrebB (Cyclic-AMP response element binding protein B): CrebB<S162> (recessive) PMID:10230797
- cry (cryptochrome): cry<ΔB1> PMID:18663237; cry<01> (adult stage) PMID:28840790; cry<02> PMID:17720919; 14 more
- cwo (clockwork orange): cwo<f05073> PMID:17578908; cwo<f05073> PMID:17555964; cwo<f05073> (recessive) PMID:17578907; 2 more
- cyc (cycle): cyc<02> (recessive) PMID:10725392; cyc<01> (recessive) PMID:9630224; cyc<01> (recessive) PMID:10725392; 2 more
- dco (discs overgrown): dco<L> PMID:25211129; dco<L> PMID:11014814; dco<L> (adult stage) PMID:35139068; 11 more
- Dh44-R1 (Diuretic hormone 44 receptor 1): Dh44-R1<DsRed> (adult stage, recessive) PMID:39066485
- disco (disconnected): disco<1> PMID:10619432; disco<1> PMID:11264660
- dlg1 (discs large 1): dlg1<S97-138> (adult stage, recessive) PMID:18171947; dlg1<S97-5> (adult stage, recessive) PMID:18171947
- dnc (dunce): Pde4<dnc-1> PMID:23583112; Pde4<ML>
- dysc (dyschronic): dysc<c05107> (recessive) PMID:22532808; dysc<c03838> (recessive) PMID:22532808; dysc<s168> (recessive) PMID:22532808
- e (ebony): e<1> PMID:1903161; e<11> PMID:1903161; e<s> (recessive) PMID:1903161; 2 more
- eys (eyes shut): eys<1> PMID:19874792; eys<395> PMID:19874792; eys<734> PMID:19874792
- Fas2 (Fasciclin 2): Fas2<ΔmiR-210> (adult stage, recessive) PMID:31356596
- Fer2 (48 related 2): Fer2<e03248> PMID:19966839
- Fmr1 (Fragile X messenger ribonucleoprotein 1): Fmr1<Δ113M> (dominant); Fmr1<Δ113M> (recessive) PMID:12086643; Fmr1<3> PMID:12086644; 3 more
- gl (glass): gl<60j> PMID:14766972; gl<60j> PMID:14960620; gl<60j> PMID:11343659
- Hand (hand): Hand<ko> (first instar larval stage) PMID:16467358
- hid (head involution defective): hid<GMR.PG> PMID:14960620
- Hmgcr (HMG Coenzyme A reductase): Hmgcr<04684> PMID:17264888
- hop (hopscotch): hop<25> PMID:22305007
- Hr51 (Hormone receptor 51): Hr51<X1> (recessive) PMID:22658597; Hr51<Z0001> PMID:22658597
- Hsp83 (Heat shock protein 83): Hsp83<08445> PMID:19465695
- Ih (I[[h]] channel): Ih<1> PMID:22574167
- Incenp (Inner centromere protein): Incenp<EC3747> PMID:16507586
- Ir25a (Ionotropic receptor 25a): Ir25a<2> (adult stage, conditional) PMID:26580016
- Irk1 (Inwardly rectifying potassium channel 1): Irk1<d08240> PMID:23010658
- jeb (jelly belly): jeb<k05644> PMID:20876658
- jet (jetlag): jet<set> (adult stage) PMID:24746814
- Kdm5 (Lysine demethylase 5): Kdm5<10424> PMID:21960634
- Lk (Leucokinin): Lk<C275> (adult stage, recessive) PMID:26928065
- Lkr (Leucokinin receptor): Lkr<C003> (adult stage, recessive) PMID:26928065
- Lsm12a (LSM12 homolog a): Lsm12a<Δ6> (adult stage) PMID:28388438; Lsm12a<Δ12> (adult stage) PMID:28388438; Lsm12a<Δ14> (adult stage) PMID:28388438; 2 more
- MAN1 (MAN1): MAN1<ΔC> PMID:20036230
- mbm (mushroom body miniature): mbm<N337> PMID:10454382
- mir-210 (mir-210 stem loop): mir-210<KO> PMID:30011269; mir-210<KO> (adult stage, recessive) PMID:31356596
- mir-276a (mir-276a stem loop): mir-276a<KO> (adult stage) PMID:27162360
- mir-279 (mir-279 stem loop): mir-279<ex117> PMID:22305007; mir-279<ex117> (adult stage, recessive, conditional) PMID:26042831
- mt:ATPase6 (mitochondrial ATPase subunit 6): mt:ATPase6<1> (adult stage, progressive) PMID:30868108
- Mul1 (Mitochondrial E3 ubiquitin protein ligase 1): Mul1<A6> (adult stage) PMID:31138137
- na (narrow abdomen): na<har85> PMID:12498692; na<har38> PMID:12498692; na<1> PMID:12498692; 1 more
- Nf1 (Neurofibromin 1): Nf1<hs.PT> (heat sensitive) PMID:17369827; Nf1<P2> (heat sensitive) PMID:17369827; Nf1<P1> (heat sensitive) PMID:17369827; 5 more
- nocte (no circadian temperature entrainment): nocte<1> (adult stage) PMID:26580016; nocte<1> PMID:19874792
- norpA (no receptor potential A): norpA<P41> PMID:15060157; norpA<P41> PMID:16085487; norpA<P24> PMID:14960620
- para (paralytic): para<GEFS+> PMID:26361221
- park (parkin): park<25> (adult stage) PMID:28435104; park<1> (adult stage) PMID:31138137; park<25> (dominant, progressive) PMID:23871228; 3 more
- Pdf (Pigment-dispersing factor): Pdf<01> (recessive) PMID:10619432; Pdf<01> PMID:14960620; Pdf<01> PMID:20394051; 9 more
- Pdfr (Pigment-dispersing factor receptor): Pdfr<3369> PMID:20394051; Pdfr<P2-1> PMID:16242402; Pdfr<P2-35> PMID:16242402; 7 more
- per (period): per<Δ.Tag:HA,Tag:polyHis> PMID:17452449; per<N.Tag:HA> (adult stage) PMID:28801530; per<s> (adult stage) PMID:30270186; 43 more
- Pink1 (PTEN-induced putative kinase 1): Pink1<B9> (adult stage) PMID:28435104
- Pka-C1 (Protein kinase, cAMP-dependent, catalytic subunit 1): Pka-C1<T4> PMID:7946340
- Pka-C3 (Protein kinase, cAMP-dependent, catalytic subunit 3): Pka-C3<d> (adult stage, male) PMID:29410515
- Pka-R2 (Protein kinase, cAMP-dependent, regulatory subunit type 2): Pka-R2<EP2162> PMID:10781603
- pn (prune): pn<Δ> (adult stage) PMID:30881291; pn<2> (adult stage) PMID:30881291; pn<1> (adult stage) PMID:30881291
- psi2 (phase angle 2): psi2<2> (semidominant) PMID:6443122
- qsm (quasimodo): qsm<NP6258> PMID:21530261
- qvr (quiver): qvr<EY04063> (recessive) PMID:18635795; qvr<EY04063> PMID:24637426
- Rh7 (Rhodopsin 7): Rh7<0> (adult stage) PMID:28840790
- S6kII (Ribosomal protein S6 kinase II): S6kII<ign-Δ58-1> PMID:19144847; S6kII<ign-Δ58-1> PMID:22447936
- slow (slowdown): slow<1> PMID:20110313
- smet: smet<unspecified> PMID:19874792
- smid (smallminded): smid<C161> (recessive) PMID:9524263
- Smn (survival motor neuron): Smn<X7> (larval stage) PMID:23063131
- spz (spatzle): spz<2> PMID:19018662
- Tbh (Tyramine beta hydroxylase): Tbh<nM18> PMID:16452672
- Tdc2 (Tyrosine decarboxylase 2): Tdc2<RO54> PMID:24348200
- tilB (touch insensitive larva B): tilB<1> PMID:19874792
- tim (timeless): tim<L3> (semidominant) PMID:11014814; tim<L2> (semidominant) PMID:11014814; tim<Δmir276a.4> (adult stage) PMID:27162360; 23 more
- timeout (timeout): timeout<c06976> (dominant) PMID:20153199
- Trissin (trissin): Trissin<attP> (adult stage) PMID:38430699
- TrissinR (Trissin receptor): TrissinR<attP> (adult stage) PMID:38430699
- TrpA1 (Transient receptor potential cation channel A1): TrpA1<1> PMID:23595730; TrpA1<-AB-G4> PMID:23595730
- tyf (twenty-four): tyf<e00614> (recessive) PMID:21331043; tyf<ΔG14151> (recessive) PMID:21331043
- Ube3a (Ubiquitin protein ligase E3A): Ube3a<15B> PMID:18701717
- vri (vrille): vri<1> (dominant) PMID:10612401; vri<k05901> (dominant) PMID:10612401

Phenotype: abnormal locomotor rhythm
Phenotype that is any abnormality in locomotor rhythm (GO:0045475). 'locomotor rhythm' is defined as: 'The rhythm of the locomotor activity of an organism during its 24 hour activity cycle.'
Identifier: FBcv:0000395
Synonyms: locomotor rhythm defective
Parent terms: is a abnormal locomotor behavior; is a abnormal circadian behavior
